GO term: coreceptor-mediated virion attachment to host cell
Species: Macaca mulatta
Database: Gene Ontology annotations
Description: The process by which a virion attaches to a host cell by binding to a co-receptor on the host cell surface.
Identifier: GO:0046814
Synonyms: virion attachment, binding of host cell surface coreceptor
Parent terms: is a virion attachment to host cell
Aspect: biological process
Evidence codes: IEA electronic annotation

Genes annotated directly (1):
- NECTIN2 (nectin cell adhesion molecule 2): involved in, IEA
